Hypocystinemia
Homo sapiens, Human Phenotype Ontology gene annotations

The concentration of cystine in the blood circulation is below the lower limit of normal.

Identifier: HP:0500152
Synonyms: Decreased blood cystine concentration; Decreased cystine concentration; Decreased cystine level; Decreased cystine level in blood; Low blood cystine levels; Reduced cystine concentration
Parent terms: is a Abnormal circulating cysteine concentration

Genes with this phenotype in their diseases (2):
- GPHN (gephyrin): sulfite oxidase deficiency due to molybdenum cofactor deficiency type C (OMIM:615501, 1/1)
- NFE2L2 (NFE2 like bZIP transcription factor 2): immunodeficiency, developmental delay, and hypohomocysteinemia (OMIM:617744, 2/4)
